Gene set: Spinal nucleus of the trigeminal, oral part, ventrolateral part
Species: Mus musculus
Database: Enrichr library Allen Brain Atlas
Set type: genes expressed above or below the brain average in a brain structure
Resource: http://www.brain-map.org/

Up-regulated or higher (301):
Actbl2, Adcy4, Adcy7, Als2, Amdhd2, Amotl2, Ankrd16, Antxr2, Aoc2, Ap1m1, APOBEC3B, Apoc2, Ar, Arsi, Asah2, Asb17, Ascl2, Atoh8, Bace1, Baz2b, Bcl7b, Best2, Bfar, Blvra, Bnc2,
Bpifc, Brcc3, Brs3, C16ORF72, C19ORF24, C19ORF25, C2cd2, C2cd3, C4ORF47, C5ar1, Calcb, Card9, Ccdc146, Ccdc77, Cct6b, Cd302, Cdc25a, Cdc42bpg, Cdkal1, Cdkn2aip, Cep290, Cfap53, Cgnl1, Cgrrf1, Chat,
Cited1, Clec11a, Clec4a2, Colec10, Cops9, Coq6, Cpm, Cpvl, Csad, Cst8, CST9L, Ctnnal1, Cyb5r2, Dctd, Dhx38, Dmrt3, Dnlz, Dok7, Gpt, Eaf1, Eci2, Eefsec, Eif1ad, Elmod3, Eps8l1,
Esyt1, Evi2a, F10, Faf1, Fahd1, Fance, Fbln7, Fbn2, Fbxl4, Fbxo40, Fcamr, Fchsd2, Fermt3, Fgfr4, Fn1, Frat2, Frrs1, Fstl1, G6pc2, Gadd45b, Galk2, Garin2, Gata3, Gbgt1, Gbx2,
Gemin7, Gen1, Gfi1, Ggh, Gimap1-gimap5, Gjb5, Glrx, Glud1, Gphn, Gpr84, Gsc, Gsr, Hapln1, Hars1, Hbp1, Hc, Hccs, Hdx, Higd1b, Hmgxb4, Hoxc4, Hscb, Hspb2, Hspb8, Il18r1,
Il4ra, Ildr1, Ints2, Iqcf5, Itga3, Itgb1bp2, Itpr3, Jak1, Jmy, Kank4, Kazald1, Kcne4, Kcnip1, Kcnj13, Kcnj14, Kcnq4, Kctd10, Khk, Kif5b, Lap3, Laptm5, Lck, Ldlrap1, Lgals1, Lhx4,
Litaf, Lmod2, Lrp2bp, Lrrc25, Lsg1, M6pr, Mafb, Med4, Mefv, Megf11, Mia2, Mis18bp1, Mms22l, Mrps12, Mtap, Mthfd1l, Mucl3, Myo1a, Mypn, N4bp2, Naalad2, Nck1, Nit1, Nr1i3, Nup42,
Nup54, Nutf2, Orc5, Osbpl6, Otop2, P2rx6, P2ry14, P2ry2, Pacrg, Parva, Pax8, Pcdhgb5, Pdgfd, Peli3, Pex14, Pfn3, Pgls, Pglyrp2, Phkg1, Phox2b, Pi4k2a, Pigh, Pigz, Pirb, Plcd4,
Pld1, Plpp4, Poc5, Pold3, Ppl, Ppp2r2b, Prcp, Prps2, Prune2, Ptcd2, Ptger4, Pthlh, Pus7l, Pwwp3a, Rab38, Rabl2, Rarres1, Rbak, Reep4, Rftn2, Rhbdd3, Rhobtb1, Ribc2, Rnase11, Rnase6,
Rnaseh2a, Rpp14, Rrp36, Rtp1, S100a3, Sack1e, Samd4, Sarm1, Saxo6, Sema3d, Septin14, SI, Siglec1, Sigmar1, Slc25a34, Slc38a9, Slc39a11, Slc45a3, Slc6a4, Slc9a8, Smc5, Snx8, Sox9, Spice1, Spr,
Sstr5, Sun5, Surf2, Sv2c, Syt3, Taf6l, Tekt5, Terf2ip, Tgfbrap1, Thbs2, Thoc1, Tlr7, Tlx1, Tmcc3, Tmem132c, Tmem160, Tmem216, Tmem238, Tmem245, Tmem71, Tnfrsf13b, Tns4, Trex2, Trim68, Tsc22d2,
Tsen15, Tsga10ip, Tspan32, Tspo2, Tti2, Twsg1, Ube2f, Ugt2a3, Ulk1, Urb1, Usp25, Utp6, Vsig10l, Vsnl1, Wdr72, Zbbx, Zc3h12c, Zcwpw2, Zfp24, Zfp42, Zfp511, Zfp654, Zmat1, Zmym1, ZNF454,
Zpbp

Down-regulated or lower (300):
Zscan22, Psme3ip1, Fam76a, Nudcd1, T, Gria1, Dnase1, Srd5a2, Tgfb1, Adam30, Ppic, Pou5f1, Gnai2, Nin, Copz2, Tlcd2, Morn1, Kprp, Lamp3, Vwa3a, Il17ra, Rnpep, Abcb4, C2ORF88, Gpr179,
Eps15, Stoml3, Zfp36l2, Fam120c, Zfp462, Serpinb7, Acox1, Hspa12b, LOC100129924, Pprc1, Gldc, Selenom, Mta1, INS, C1qtnf6, Syn2, Lcn6, Gda, Cpsf6, Col25a1, Fam181b, Dctn4, Slc25a44, Pcca, Ablim3,
Rcor2, Edc4, Tmem95, Cxadr, Dus4l, Cpne7, Zw10, Cul4b, Slc1a7, Avl9, Upf3b, Slc2a13, Tspoap1, Rgl3, Btbd7, Syt9, Zfp207, Txndc12, Tnfaip3, Ptpru, Mon1b, Sergef, LOC101929327, Zdhhc22, Prox1,
Rdh10, Pdyn, Tnfsf4, TAS2R16, Fam81b, Pdgfc, Nfe2l1, Naglu, Cxcr4, Mc3r, Fxr1, Tln1, Arpc3, Amt, ZNF286A, Bpifb2, Cacna2d1, Map3k2, Klrb1, Zer1, Adora3, Fem1b, Fcgr2b, Suclg2, Dedd2,
Ltbr, Tspyl1, Nos3, Alg10, Lrrc15, Cel, Enoph1, Ak7, Casp2, C1ORF146, Brip1, Tssc4, Slc5a12, Ly96, Mapk4, Dmrta1, Ly6h, Mtch1, Bub3, Dmbt1, Rcn1, Tollip, Fbxw4, Rfc5, Enpp5,
Slc35f1, Rhbdl1, Spint2, Thsd4, ZNF25, Sec61b, Fads2, Gli1, Cbll1, Tnfsf15, C4ORF36, Ercc1, Card6, Ldha, Tnfaip8l1, Slc66a2, Nprl3, Ccdc134, Osgep, Prmt2, Ebi3, Nrarp, Ccdc97, Flrt1, Ifne,
Agr2, Npas2, Ppie, Or10a2, Sap30bp, Slc4a1ap, Lingo2, Rd3, Myo3b, Tmem179b, Serpinb11, Poldip3, Or11h6, Cntnap3, C6ORF222, Or5a1, Alpk3, Surf6, Senp2, Nags, Ugt2a2, Mbd4, Fancl, Fxyd1, Or4m1,
Tdp1, Dscam, Farp2, Eef1b2, Mcfd2, Shisa2, Rpl27a, Foxp4, Slc25a38, Cdh11, Aldh1a3, Tfap2d, Copz1, Snai1, Pcdha7, Phyh, Stau2, Igsf8, Opn4, Lyrm4, Adam10, Fam117b, Cimip2b, Lrtm1, Mbd6,
Agap2, Tmem200a, Tet2, Khsrp, Kat8, Bex4, Lipc, Ark2c, Nell2, Stx11, Amigo2, Taf1, Sgsm2, Glra2, Ak4, Sim1, Epsti1, RSPH3, Sestd1, S1pr1, Ptprn2, Ccnd1, Mmp16, Nr2c2, Adgrf1,
Fsd1l, Gtf3a, C9ORF135, Bbs1, Gucy1b1, Hoxb1, C1ORF50, Tmem212, Pgrmc2, Hpcal4, Klhdc8b, Sox12, Cpxm2, Cdc42ep4, Gpr153, C6ORF15, Dapp1, Ssr4, Ccnyl1, Stx5a, Krt17, Opn3, Fmnl3, Camkk2, Rgs8,
Clp1, Sema6c, Adarb2, Marchf10, Dand5, Mybpc3, Cpne5, Cbx7, Pask, Arl6ip5, Avpr1a, Ankrd39, Pkn2, Zfp428, Or56a4, Sfxn3, Tmem201, Cby1, Lrrc8d, C11ORF85, Arfgap2, Pea15a, Fer, Phf13, C12ORF57,
Ces4a, Fosb, Raver1, Zhx3, B3gat2, Themis, Rnase9, Prrc1, Mdm4, Rnf215, Pcdhga6, Cyp17a1, Crym, ZNF790, Ferry3, Dcc, Rab1a, Spef1, Cgref1, Epor, Shisa9, Srsf9, Abhd14a, Rpl30, Samd12
